Organism: Caenorhabditis elegans
Source: Alliance of Genome Resources disease annotations
Evidence codes: IEA electronic annotation

Associated genes (8):
- gst-23 (Glutathione S-transferase): implicated via orthology, IEA based on GSTP1 (Hsa)
- gst-41 (glutathione transferase): implicated via orthology, IEA based on GSTP1 (Hsa)
- Y45G12C.3 (GST N-terminal domain-containing protein): implicated via orthology, IEA based on GSTP1 (Hsa)
- gst-10 (Glutathione S-transferase P 10;glutathione transferase): implicated via orthology, IEA based on GSTP1 (Hsa)
- F56A4.4 (GST N-terminal domain-containing protein): implicated via orthology, IEA based on GSTP1 (Hsa)
- gst-1 (Glutathione S-transferase P): implicated via orthology, IEA based on GSTP1 (Hsa)
- F56A4.3 (GST N-terminal domain-containing protein): implicated via orthology, IEA based on GSTP1 (Hsa)
- gst-25 (Glutathione S-transferase): implicated via orthology, IEA based on GSTP1 (Hsa)

Further genes annotated to more specific terms (267):
abl-1, abtm-1, acn-1, adh-5, akt-1, akt-2, apc-2, aph-2, arx-3, atg-7, brc-1, C09D4.1, C28G1.6, C45B11.6, C46F11.4, cbp-1, cdc-42, cdf-1, cec-1, ced-2, ced-3, ced-9, chil-11, chil-13, chil-15,
chil-17, chil-18, chil-2, chil-23, chil-24, chil-8, chp-1, cht-1, cki-1, cki-2, cku-80, crt-1, cyd-1, cyp-13A1, cyp-13A10, cyp-13A11, cyp-13A12, cyp-13A2, cyp-13A3, cyp-13A4, cyp-13A5, cyp-13A6, cyp-13A7, cyp-13A8, cyp-13B1,
cyp-13B2, cyp-14A2, cyp-14A3, cyp-14A5, cyp-23A1, cyp-25A1, cyp-25A2, cyp-25A3, cyp-25A4, cyp-33A1, cyp-33B1, cyp-33C1, cyp-33C11, cyp-33C12, cyp-33C2, cyp-33C3, cyp-33C4, cyp-33C5, cyp-33C6, cyp-33C7, cyp-33C8, cyp-33C9, cyp-33D1, cyp-33D3, cyp-33E1,
cyp-33E2, cyp-34A1, cyp-34A10, cyp-34A2, cyp-34A5, cyp-34A6, cyp-34A7, cyp-34A8, cyp-34A9, cyp-35A1, cyp-35A2, cyp-35A3, cyp-35A4, cyp-35A5, cyp-35B1, cyp-35B2, cyp-35B3, cyp-35C1, cyp-35D1, cyp-36A1, dach-1, dis-3, dkc-1, dnj-15, dog-1,
drh-1, drh-3, egl-15, egl-43, egl-9, egrh-1, egrh-3, eif-6, elt-1, elt-2, ensh-1, ercc-1, exos-2, F02D8.4, F11E6.8, F15E6.6, F21D5.7, F43C11.8, F53A10.2, F59F5.3, fan-1, fcd-2, fnci-1, gad-3, gap-1,
gei-8, glb-14, glb-34, glp-1, glrx-5, gpb-1, gpx-3, gpx-4, gpx-5, gsr-1, hif-1, hpo-31, hsp-6, hxk-2, hxk-3, idh-1, jmjd-3.2, K10C3.5, lars-2, let-60, lig-4, lin-12, lin-22, lpd-7, maf-1,
mec-6, mes-2, metr-1, mrp-1, mrp-2, mrp-7, mthf-1, mtrr-1, nhl-2, nono-1, npp-9, oct-1, oct-2, ost-1, pag-3, pat-3, pgp-1, pgp-12, pgp-14, pgp-2, pgp-3, pgp-4, pgp-5, pgp-6, pgp-7,
pgp-8, pgp-9, piga-1, pigt-1, polg-1, poml-2, poml-3, poml-4, prp-8, ptp-2, pus-1, rad-51, rcs-1, rpl-11.1, rpl-11.2, rpl-15, rpl-18, rpl-26, rpl-27, rpl-3, rpl-35, rpl-35A, rpl-5, rpl-8, rps-10,
rps-14, rps-15A, rps-17, rps-19, rps-20, rps-24, rps-26, rps-27, rps-28, rps-29, rps-7, rpsa-1, rsp-3, rsp-4, rsp-7, sacy-1, sax-3, sbds-1, scav-1, scav-2, scav-3, scav-4, scav-5, scav-6, sem-4,
sftb-1, sipa-1, sli-1, sma-4, soc-1, sod-2, sod-3, srp-2, srp-6, srp-7, srp-8, sta-1, T04C9.1, T06A4.1, T22F7.1, T26G10.3, trt-1, tsr-2, tyms-1, unc-62, usp-4, utx-1, ver-1, ver-3, ver-4,
vhl-1, W01A11.1, wht-1, wht-2, wht-4, wht-5, wht-6, wht-8, xdh-1, xnp-1, xpd-1, xpf-1, yars-2, ZK1240.1, ZK1240.2, ZK1240.3, ZK1240.9

Disease: bone marrow disease
A hematopoietic system disease that is located in the bone marrow.
Identifier: DOID:4961
Synonyms: bone marrow diseases; bone marrow disorder
Parent terms: is a hematopoietic system disease
Child terms with annotated genes: myelodysplastic/myeloproliferative neoplasm (11); polycythemia (19); Bone Marrow Neoplasms (226); Bone Marrow Failure Disorders (63)
